ICD10:D813
Homo sapiens, DISEASES (Jensen lab), knowledge channel; confidence from 1 to 5

Genes annotated directly (1):
- ADA (adenosine deaminase): confidence 5, MedlinePlus
